microRNA set: calcium-release channel activity
Species: Mus musculus
Database: miEAA, miRPathDB GO Molecular function mature

microRNAs (1):
mmu-miR-16-5p
